Organism: Xenopus tropicalis
Source: Alliance of Genome Resources disease annotations
Evidence codes: IEA electronic annotation

Associated genes (1):
- cyba (cytochrome b-245 alpha polypeptide): implicated via orthology, IEA based on CYBA (Hsa)

Further genes annotated to more specific terms (22):
cybb, cybc1, dock8, ifng, il4r, il6r, il6st, LOC105948365, lyst, ncf1, ncf2, ncf4, rag1, rag2, stat3, stat3.2, stat6, tlr9, tyk2, wdfy3, wdfy4, znf341

Disease: phagocyte bactericidal dysfunction
A primary immunodeficiency disease where phagocytes have a diminished ability to fight bacterial infection.
Identifier: DOID:3262
Synonyms: phagocyte bactericidal dysfunctions; phagocytic dysfunction
Parent terms: is a primary immunodeficiency disease; is a leukocyte disease
Child terms with annotated genes: hyper IgE syndrome (10); immunodeficiency 34 (1); Chediak-Higashi syndrome (3); chronic granulomatous disease (10)
